ZNF396 (zinc finger protein 396)
Homo sapiens, ChEA3 tissue library, lung

Content: genes co-expressed with the factor in samples of this tissue

Co-expressed genes (300):
PDE6A, SPRYD4, RP11-307A17.2, TMEM236, FAM221A, SYNPO2L, HYKK, KIR3DX1, CYB5R5, NANOG, ZNF788P, CTC-281F24.3, TRPV3, RP11-74M13.4, ZNF665, YWHAQP5, STRC, NIBAN3, ZBTB8B, ZNF674, RP1L1, TMC2, C2orf81, LRRTM4, ZNF793,
EFCAB11, RAD51D, ZKSCAN3, FAM47E, SKINT1L, CTD-2554C21.2, EYS, ACBD7, PKD1L2, A1BG, GABPB2, MYO15A, MGAT4C, GYG2P1, IGHVII-30-43, FRRS1L, CA5A, OPRM1, KIF6, KCNJ14, CFAP97D1, SLC13A5, LRRC57, MCF2L2, CRYBB2P1,
XKR4, HAMP, RPS6KA5, ZNF568, FOXL2NB, C4orf36, CCDC30, GRAMD4P3, RP11-308D16.2, INO80C, RP1-76C18.1, FER1L5, SPATA31C1, DCDC1, TRIM73, SLC35E3, WDR97, MROH7, KCNB1, TCAF2, C12orf60, CFAP54, XKR9, MORN3, ACOT11,
RP11-402K9.1, CFAP92, KIAA2012, CEP43, RP11-153M7.3, WNT9B, TPTE2P2, SHC4, ZNF519, PCDHA4, ZNF556, MYLK3, RGMA, OR4A14P, AGXT, TPH2, DISP2, GLIPR1L2, TCF23, GALR1, PLEKHD1, RP11-231P20.2, ZNF225, RP5-1000K24.2, CREG2,
ASB3, EFCAB6, EFCAB3, SLC26A8, RDH13, HERC2P8, HERC2P5, POTEC, UTS2B, RDH16, GSG1, KLHL33, CCDC122, ZNF506, ZNF670-ZNF695, LDHAL6CP, RP11-10O17.1, TBC1D32, SLCO1A2, GADL1, SLC51A, MTRFR, NME7, ACSM2A, CLLU1,
SLC24A2, COL28A1, EPPIN, ZNF383, FAM135B, HTN1, CFAP107, TOGARAM2, ZC3H11D, DYNAP, AC008072.1, MED9, BBS5, HELB, ABHD12B, DPY19L2P2, TMEM192, METTL21A, C15orf40, ANKRD30BP2, MPP4, ZNF844, CCDC125, ATP5MGL, C8orf34,
AC004813.1, CHP2, ANKRD20A3P, CFAP69, CHST12, SLC2A5, RPS4XP5, PGM5P2, ALG11, TCTN1, REDIC1, L2HGDH, CYP1A2, RP11-192H23.4, AL023806.1, OPRD1, GFOD2, UNC80, C4BPB, OR7E94P, RP11-526A4.1, CCDC169, DNM1P46, FBXO24, GNRHR2,
SLC22A25, AP002962.1, HRG, CATSPERG, WTIP, TTC7B, RP11-47I22.4, RP11-536C10.3, RP11-444E17.6, TECRL, REXO1L1P, RP11-290L7.5, DRAXIN, CES3, PACRGL, CT476828.21, CT476828.5, SLC14A2, ZNF527, STK33, HTRA4, FBXW12, TMEM212, FOXD4L5, DUX4L19,
CYB5R4, ZNF471, CYSLTR1, RP11-169L17.3, ANKRD20A8P, TMEM182, IGFL4, RASGRP3, CTD-2026D20.3, CHRM5, FGF13, RPL3L, CHRNA7, NPFFR1, CYB561A3, LINC02898, ZNF99, FAM153B, AC008565.1, LRTM3, STOML1, CT476828.20, HECW1, DUX4L26, SPINK9,
OPHN1, CAPS2, SPATA6L, CACNB4, ATP10B, GOLGA6A, ZSCAN30, SERPINA10, HTN3, SLC38A9, ZNF169, ASPA, WDPCP, ZNF19, MTO1, ORAI2, LPA, RP5-1063M23.3, ORC4, CCDC90B, GPALPP1, CLN3, ZNF585A, CECR7, ABCA9,
ZNF785, SLC52A1, PARP15, DFFB, SPTLC3, NXNL2, NQO2, EPB41L4A, ADAMTSL3, RASEF, TSSC2, DRC8, KATNAL2, TSLIG3C, CACNG8, MRPS17P1, NEGR1, ZNF382, EPS15P1, STPG1, ZNF8, AL354822.1, TAF8, AGBL4, ABRAXAS1,
SULT1B1, SFXN2, KCNK6, APOL4, TEX9, SPP2, SLC28A2, ZNF713, FAM228B, ACSM2B, RP11-586D19.1, OR11A1, NOS1, ZNF667, RP11-9J18.1, LYRM4, GTF2IP13, RGSL1, HINFP, ZNF385C, ZNF493, ERVW-1, NUBPL, TBC1D29P, CCDC148
